zonula adherens
Drosophila melanogaster, FlyBase phenotype annotations (phenotypic class, or the anatomical structure affected)

Genes whose perturbation gives this phenotype (6):
- aPKC (atypical protein kinase C): aPKC<psu141> (germline clone, maternal effect) PMID:19789180; aPKC<k06403> (somatic clone) PMID:12642496
- arm (armadillo): arm<3> PMID:8698811
- baz (bazooka): baz<YD> PMID:8698811; baz<4> PMID:8698811; baz<EH171> (somatic clone) PMID:12642496
- crb (crumbs): crb<11A22> PMID:12510193; crb<11A22> PMID:8660889; crb<11A22> PMID:8631272; 4 more
- RabX1 (RabX1): RabX1<KG06805> (adult stage, female) PMID:26960923
- sdt (stardust): sdt<XP> PMID:14569003; sdt<EH681> PMID:8660889; sdt<EH681> PMID:8631272; 4 more
